Organism: Saccharomyces cerevisiae S288C
Source: Saccharomyces Genome Database phenotype annotations

Genes whose perturbation gives this phenotype (2):
- MEC1 (protein kinase MEC1): reduction of function, classical genetics, UV (60J/m2) PMID:31340146
- RAD6 (E2 ubiquitin-conjugating protein RAD6): conditional, classical genetics, permissive temperture (30°C), very UV sensitive PMID:10803884; null, classical genetics, very UV sensitive PMID:10803884; null, classical genetics, nonpermissive temperature (39°C) PMID:1748683

Phenotype: UV resistance: absent
The level of resistance to ultraviolet radiation.
